Organism: Canis lupus familiaris
Source: Gene Ontology annotations
Aspect: molecular function
Evidence codes: IEA electronic annotation

Genes annotated directly (2):
- STK11 (serine/threonine kinase 11): enables, IEA
- ZXDC (ZXD family zinc finger C): enables, IEA

Further genes annotated to more specific terms (7):
- AATF (apoptosis antagonizing transcription factor)
- ATF2 (activating transcription factor 2)
- ATF4 (activating transcription factor 4)
- DAPK3 (death associated protein kinase 3)
- DDIT3 (DNA damage inducible transcript 3)
- NRL (neural retina leucine zipper)
- PAWR (pro-apoptotic WT1 regulator)

GO term: LRR domain binding
Binding to a LRR domain (leucine rich repeats) of a protein.
Identifier: GO:0030275
Parent terms: is a protein domain specific binding
Child terms with annotated genes: leucine zipper domain binding (7)
